Organism: Gallus gallus
Source: miRDB v6.0
Method: targets predicted by MirTarget, scored from 50 to 100; a score above 80 is most likely real

Predicted targets, score 80 to 90 (47):
- ADD1 (adducin 1)
- ANAPC4 (anaphase promoting complex subunit 4)
- ANKFY1 (ankyrin repeat and FYVE domain containing 1)
- ARFGEF3 (ARFGEF family member 3)
- B3GALT6 (beta-1,3-galactosyltransferase 6)
- BORA (bora, aurora kinase A activator)
- BZW1 (basic leucine zipper and W2 domains 1)
- CD4 (CD4 molecule)
- CERT1 (ceramide transporter 1)
- DLG3 (discs large MAGUK scaffold protein 3)
- EHF (ETS homologous factor)
- ENDOUL (endonuclease, poly(U) specific)
- ERCC6 (ERCC excision repair 6, chromatin remodeling factor)
- ESRP2 (epithelial splicing regulatory protein 2)
- FAM155A (family with sequence similarity 155 member A)
- FYN (FYN proto-oncogene, Src family tyrosine kinase)
- GABRA1 (gamma-aminobutyric acid type A receptor alpha1 subunit)
- GGACT (gamma-glutamylamine cyclotransferase)
- GPR143 (G protein-coupled receptor 143)
- HABP2 (hyaluronan binding protein 2)
- HHIP (hedgehog interacting protein)
- HOXC12 (homeobox C12)
- ILKAP (ILK associated serine/threonine phosphatase)
- KCNC4 (potassium voltage-gated channel, Shaw-related subfamily, member 4)
- KHDRBS3 (KH RNA binding domain containing, signal transduction associated 3)
- LRRC32 (leucine rich repeat containing 32)
- MICU2 (mitochondrial calcium uptake 2)
- MYD88 (MYD88 innate immune signal transduction adaptor)
- OPRD1 (opioid receptor delta 1)
- PFKP (phosphofructokinase, platelet)
- POMGNT1 (protein O-linked mannose N-acetylglucosaminyltransferase 1 (beta 1,2-))
- POMP (proteasome maturation protein)
- PREPL (prolyl endopeptidase-like)
- RASEF (RAS and EF-hand domain containing)
- RBFOX1 (RNA binding fox-1 homolog 1)
- REG4B (regenerating family member 4B)
- SLC38A9 (solute carrier family 38 member 9)
- SLCO5A1 (solute carrier organic anion transporter family member 5A1)
- SNX2 (sorting nexin 2)
- TCF3 (transcription factor 3)
- TRPV6 (transient receptor potential cation channel, subfamily V, member 6)
- TSHZ1 (teashirt zinc finger homeobox 1)
- UBE4A (ubiquitination factor E4A)
- VDAC3 (voltage dependent anion channel 3)
- WDR33 (WD repeat domain 33)
- XRCC5 (X-ray repair cross complementing 5)
- ZCCHC24 (zinc finger CCHC-type containing 24)

Predicted targets, score 90 to 100 (20):
- ABL1 (ABL proto-oncogene 1, non-receptor tyrosine kinase)
- AQP9 (aquaporin 9)
- CDYL2 (chromodomain Y-like 2)
- CRIPT (CXXC repeat containing interactor of PDZ3 domain)
- ENPP2 (ectonucleotide pyrophosphatase/phosphodiesterase 2)
- KPNA4 (karyopherin subunit alpha 4)
- LUC7L3 (LUC7 like 3 pre-mRNA splicing factor)
- NAV3 (neuron navigator 3)
- NOPCHAP1 (NOP protein chaperone 1)
- NOS1 (nitric oxide synthase 1)
- RPH3A (rabphilin 3A)
- SH2D3C (SH2 domain containing 3C)
- SMAD5 (SMAD family member 5)
- STARD4 (StAR related lipid transfer domain containing 4)
- TDP2 (tyrosyl-DNA phosphodiesterase 2)
- TES (testin LIM domain protein)
- TNMD (tenomodulin)
- TPI1 (triosephosphate isomerase 1)
- UPF2 (UPF2 regulator of nonsense mediated mRNA decay)
- WDFY3 (WD repeat and FYVE domain containing 3)

Transcript models since retired from RefSeq, score 80 or more (52):
- XM_015284496
- XM_001231824
- XM_015278894
- XM_015293597
- XM_015285771
- XM_015285766
- XM_015290041
- XM_015287800
- XM_004938143
- XM_015295415
- XM_015284603
- XM_015278415
- XM_015295414
- XM_001233571
- XM_015302422
- XM_015302418
- XM_015283026
- XM_015294874
- XM_004945948
- XM_015284498
- XM_015281895
- XM_425221
- XM_015297600
- XM_015280436
- XM_015284495
- XM_015278417
- XM_004945607
- XM_015291885
- XM_015284501
- XM_015284505
- XM_015284499
- XM_015277636
- XM_004942276
- XM_015284502
- XM_015285768
- XM_015284497
- XM_015295412
- XM_015284500
- XM_015293968
- XM_015277279
- XM_015277635
- XM_015278419
- XM_015302414
- XM_015277634
- XM_015302424
- XM_015275538
- XM_015278418
- XM_015277572
- XM_015295971
- XM_001231776
- XM_015302242
- XM_015278420

microRNA: gga-miR-1739
